Organism: Drosophila melanogaster
Source: Gene Ontology annotations
Aspect: molecular function
Evidence codes: IBA biological aspect of ancestor; IEA electronic annotation; ISS sequence or structural similarity

Genes annotated directly (3):
- cbc (crowded by cid): enables, ISS
- CG8414 (uncharacterized protein): enables, ISS
- PNKP (Polynucleotide kinase 3'-phosphatase): enables, IEA; IBA

GO term: ATP-dependent polydeoxyribonucleotide 5'-hydroxyl-kinase activity
Catalysis of the reaction: ATP + 5'-dephospho-DNA = ADP + 5'-phospho-DNA.
Identifier: GO:0046404
Synonyms: ATP-dependent DNA kinase activity
Parent terms: is a ATP-dependent polynucleotide 5'-hydroxyl-kinase activity
